# mannosyl-oligosaccharide 1,3-1,6-alpha-mannosidase activity

Organism: Drosophila melanogaster
Source: Gene Ontology annotations
Aspect: molecular function
Evidence codes: IDA direct assay; IEA electronic annotation

Catalysis of the hydrolysis of the terminal (1->3)- and (1->6)-linked alpha-D-mannose residues in the mannosyl-oligosaccharide Man(5)(GlcNAc)(3).

Genes annotated directly (1):
- alpha-Man-IIa (alpha-Mannosidase class II a): enables, IDA PMID:10504337; IEA

Identifier: GO:0004572
Synonyms: mannosyl-oligosaccharide (1->3)-(1->6)-alpha-mannosidase activity; mannosyl-oligosaccharide (1->3,6)-alpha-mannosidase activity; mannosyl-oligosaccharide (1->3/6)-alpha-mannosidase activity
Parent terms: is a mannosyl-oligosaccharide mannosidase activity
